Gene list: excitatory synapse
Species: Homo sapiens
Database: Harmonizome dataset COMPARTMENTS Text-mining Protein Localization Evidence Scores
Description: A synapse in which an action potential in the presynaptic cell increases the probability of an action potential occurring in the postsynaptic cell. (Gene Ontology, GO_0060076)
Set type: cellular component
Association: protein-cellular component associations from automated text-mining of biomedical literature
Measurement: association by text-mining

Genes (272):
GRIA1, NLGN1, GRIN2B, SHANK3, GRIA2, IL1RAPL1, NLGN2, GRM1, SHANK2, PICK1, GPHN, LRRTM2, GRIN2A, DLG3, SLC17A7, SHANK1, GRM5, BDNF, SLC17A6, NLGN3, SLITRK3, SLC1A3, PSD, DLG4, RBM10,
SLC1A2, PVALB, HOMER1, LRRTM4, IQSEC2, DLG1, CNR1, NTNG1, LRRC4B, SLC1A6, CAMK2G, CBLN1, DBN1, NLGN4X, SYNGAP1, GRIA4, LRRTM1, KIRREL2, LRRC4C, DLGAP3, CEMIP2, GRIP1, CBLN2, ZC4H2, SYT15,
MDGA2, SHISA9, MARCHF7, NTNG2, GRIA3, SYP, IGSF9B, GABBR1, EFNB3, MDGA1, EPHB2, SLC32A1, CALM3, GAD2, CALM2, CALM1, CBLN4, NRXN1, GRM2, GAD1, CABP1, SYN1, ARC, PCDH20, GRM4,
NPTX2, BSN, FLRT3, NPTX1, GRIN1, ERBB4, GRIN3A, LRRC4, GSG1L, CDH2, TJP1, ZDHHC8, ADGRL3, PPP1R9B, CTTNBP2, TARP, LRRC7, GRIN2C, NXPH1, MECP2, GLUD2, HOMER2, KALRN, CPLX2, DSE,
KCNA4, LRFN4, APPL2, DACT1, GUK1, GPC4, RAX2, CADM1, CDKL5, RELN, CPLX1, FCN3, RAC3, RAC1, NEXN, RNF167, LRPAP1, LRFN5, EPHB3, LRFN1, CTNND2, FMR1, OPHN1, RTN4RL1, GABRB2,
LHB, NRG1, MAPK8IP3, TBKBP1, P2RX2, EPHA4, DGKZ, SST, RTN4RL2, SRR, RIMS1, H1-1, ZDHHC3, MUSK, TRPV1, AFDN, CACNG2, MCF2L, HCAR1, HCRT, NRGN, PCP4, GIT1, KIF26B, SRCIN1,
MAGI2, OPRM1, STRN, ADAM10, MEA1, TANC1, KIF5C, TANC2, CRH, ARHGEF7, SRC, IGSF9, GPC6, NPY, GNPTAB, GRIK1, POU6F2, SLC12A5, PACSIN1, APBA2, KARS1, PCDH10, REM2, ACTN2, GRIP2,
MAGEE1, PLK2, GRM7, WNT8A, DLG5, PTPRF, CDH8, TRAPPC4, TIAM1, SDC2, DRD2, TAP1, NAPEPLD, GABARAP, KCNN2, GRIK4, LZTS2, CHAT, PPFIA3, CA4, B3GNT3, ADCY1, SYNPO, ADORA1, LIMK1,
APBB2, CRHR1, PRG1, CTTN, PTPRD, PPFIA1, PTPN11, CRIPT, PTPN12, PRSS12, ANKS1B, PUM2, NPY2R, TNR, LZTS1, NSF, RAB3A, CAMKK2, MYEF2, CALY, BAIAP2, ADAM23, NBEA, NGFR, CDC42,
GRIK2, PLXNA3, ITPKA, VAC14, EFNA3, SLC17A8, RGS12, BAIAP2L1, PTPRS, TSPAN7, KCNJ9, AKAP5, GDF5, ADAM28, VEZT, LGI1, SHARPIN, CHRNA4, EIF4G2, DDX11, TRPV3, HDAC2, NTM, TNFRSF19, ARHGEF9,
ST8SIA4, SLC1A7, AKT1, TMOD4, NOS1, ADGRB1, KMO, PLXNA4, SYNE1, PYCR1, ARHGEF6, FAAH, UBE3A, SKAP2, DNM3, ADAM22, CNR2, CAMK2B, DLX1, FYN, COMMD1, DVL1
